Phenotype: vegetative growth: increased (selenite(2-))
Species: Saccharomyces cerevisiae S288C
Database: Saccharomyces Genome Database phenotype annotations
Parent terms: is a vegetative growth: increased

Genes whose perturbation gives this phenotype (1):
- PHO84 (phosphate transporter PHO84): null, classical genetics, low phosphate PMID:23472170
